oxidoreductase activity, acting on the CH-OH group of donors, NAD or NADP as acceptor
Xenopus laevis, Gene Ontology annotations

Catalysis of an oxidation-reduction (redox) reaction in which a CH-OH group acts as a hydrogen or electron donor and reduces NAD+ or NADP.

Identifier: GO:0016616
Parent terms: is a oxidoreductase activity, acting on CH-OH group of donors
Child terms with annotated genes: acylglycerone-phosphate reductase (NADP+) activity (1); (3S)-3-hydroxyacyl-CoA dehydrogenase (NAD+) activity (5); 3-hydroxybutyrate dehydrogenase activity (2); IMP dehydrogenase activity (3); UDP-glucose 6-dehydrogenase activity (3); 3-oxoacyl-[acyl-carrier-protein] reductase (NADPH) activity (1); glucose-6-phosphate dehydrogenase activity (3); hydroxymethylglutaryl-CoA reductase (NADPH) activity (2); isocitrate dehydrogenase [NAD(P)+] activity (6); malate dehydrogenase (decarboxylating) (NAD+) activity (2); malate dehydrogenase (decarboxylating) (NADP+) activity (3); phosphogluconate dehydrogenase (decarboxylating) activity (1); phosphoglycerate dehydrogenase activity (2); 3-hydroxyisobutyrate dehydrogenase activity (2); L-threonine 3-dehydrogenase activity (2); 15-hydroxyprostaglandin dehydrogenase (NAD+) activity (2); 4-oxoproline reductase activity (1); alcohol dehydrogenase [NAD(P)+] activity (19); L-malate dehydrogenase (NAD+) activity (3); steroid dehydrogenase activity, acting on the CH-OH group of donors, NAD or NADP as acceptor (19); 3-hydroxy-2-methylbutyryl-CoA dehydrogenase activity (1); cholest-5-ene-3-beta,7-alpha-diol 3-beta-dehydrogenase activity (2); 15-hydroxyicosatetraenoate dehydrogenase activity (2); D-arabinitol 2-dehydrogenase activity (1); 3-dehydrosphinganine reductase activity (1); D-xylose 1-dehydrogenase (NADP+) activity (1); glycerol-3-phosphate dehydrogenase [NAD(P)+] activity (2); L-xylulose reductase (NADPH) activity (1); L-gulonate 3-dehydrogenase activity (2); S-(hydroxymethyl)glutathione dehydrogenase [NAD(P)+] activity (1); L-2-hydroxycarboxylate dehydrogenase (NAD+) activity (4); glyoxylate reductase activity (2); very-long-chain 3-oxoacyl-CoA reductase activity (5); S-nitrosoglutathione reductase (NADPH) activity (1)
Aspect: molecular function
Evidence codes: IEA electronic annotation; ISS sequence or structural similarity

Genes annotated directly (2):
- ctbp1.L (C-terminal binding protein 1 L homeolog): enables, IEA; ISS
- prxl2b.L (peroxiredoxin like 2B L homeolog): enables, ISS

Genes annotated directly: enables, IEA (68):
hadha.S dhrs7b.L idh2.L hsd17b4.L idh1.S cryl1.L me2.S ctbp2.L nsdhl.S XB5994047.L me1.L nsdhl.L hadh.L ldhb.L idh3a.L idh1.L hsd3b7l.L me3.L hsd17b10.L ugdhl.L idh3g.S dhrs7c.L ctbp1.S phgdh.S idh2.S
mdh1.S phgdh.L gpd1.L ldhb.S MGC79752.L me2.L dcxr.L ldha.L idh3b.S sord.L gpd1l.L ctbp2l.S ugdh.S mdh2.S dhrs11.L sdr42e1.L mdh2.L cbr1.L ugdh.L idh3a.S hmgcr.L hsd3b7.L MGC147226.S uevld.L hadha.L
hmgcr.S cbr1.S ehhadh.S cbr1.3.L ldha.S grhpr.2.L dhrs11.S sord.S cryl1.S cbr1.2.S hsd3b1.L dhrs7b.S sdr42e2.L ctbp2l.L hsd3b7.S grhpr.L mdh1b.L dhrs7c.S

Further genes annotated to more specific terms (47):
- dhrs3.S (dehydrogenase/reductase (SDR family) member 3 S homeolog)
- hsd11b1.S (hydroxysteroid (11-beta) dehydrogenase 1 S homeolog)
- dhdl.L (trans-1,2-dihydrobenzene-1,2-diol dehydrogenase like L homeolog)
- hsdl1.L (hydroxysteroid dehydrogenase like 1 L homeolog)
- rdh10.S (retinol dehydrogenase 10 S homeolog)
- rdh7.L (retinol dehydrogenase 7 L homeolog)
- hsd17b12.S (hydroxysteroid (17-beta) dehydrogenase 12 S homeolog)
- kcnab2.L (potassium channel, voltage gated subfamily A regulatory beta subunit 2 L homeolog)
- hsd17b13.L (hydroxysteroid (17-beta) dehydrogenase 13 L homeolog)
- impdh2.S (IMP (inosine 5'-monophosphate) dehydrogenase 2 S homeolog)
- hsd11b1.L (hydroxysteroid (11-beta) dehydrogenase 1 L homeolog)
- adhfe1.S (alcohol dehydrogenase, iron containing 1 S homeolog)
- hsd17b8.S (hydroxysteroid (17-beta) dehydrogenase 8 S homeolog)
- hibadh.S (3-hydroxyisobutyrate dehydrogenase S homeolog)
- bdh1a.L (3-hydroxybutyrate dehydrogenase, type 1 A L homeolog)
- hsd11b1l.2.S (hydroxysteroid (11-beta) dehydrogenase 1-like, gene 2 S homeolog # L to S move genepage)
- adh5.L (alcohol dehydrogenase 5 (class III), chi polypeptide L homeolog)
- tdh.L (L-threonine dehydrogenase L homeolog)
- sdr16c5.L (short chain dehydrogenase/reductase family 16C member 5 L homeolog)
- dhrs3.L (dehydrogenase/reductase (SDR family) member 3 L homeolog)
- bdh2.L (3-hydroxybutyrate dehydrogenase 2 L homeolog)
- adh7.S (alcohol dehydrogenase 7 (class IV), mu or sigma polypeptide S homeolog)
- g6pd.L (glucose-6-phosphate dehydrogenase L homeolog)
- XB1000829.S (uncharacterized XB1000829 S homeolog)
- hpgd.S (15-hydroxyprostaglandin dehydrogenase S homeolog)
- rdh10.L (retinol dehydrogenase 10 L homeolog)
- hpgd.L (15-hydroxyprostaglandin dehydrogenase L homeolog)
- rdh20.L (retinol dehydrogenase 20 L homeolog)
- h6pd.L (hexose-6-phosphate dehydrogenase (glucose 1-dehydrogenase) L homeolog)
- pgd.L (phosphogluconate dehydrogenase L homeolog)
- akr1a1.L (aldo-keto reductase family 1, member A1 (aldehyde reductase) L homeolog)
- h6pd.S (hexose-6-phosphate dehydrogenase (glucose 1-dehydrogenase) S homeolog)
- impdh1.L (inosine monophosphate dehydrogenase 1 L homeolog)
- rdh8.S (retinol dehydrogenase 8 S homeolog)
- rdh13.L (retinol dehydrogenase 13 (all-trans/9-cis) L homeolog)
- akr1a1.S (aldo-keto reductase family 1, member A1 (aldehyde reductase) S homeolog)
- hibadh.L (3-hydroxyisobutyrate dehydrogenase L homeolog)
- impdh2.L (IMP (inosine 5'-monophosphate) dehydrogenase 2 L homeolog)
- kdsr.L (3-ketodihydrosphingosine reductase L homeolog)
- hsd17b3.L (hydroxysteroid (17-beta) dehydrogenase 3 L homeolog)
- dhrs4.L (dehydrogenase/reductase (SDR family) member 4 L homeolog)
- hsd17b12.L (hydroxysteroid (17-beta) dehydrogenase 12 L homeolog)
- hsd17b11.L (hydroxysteroid (17-beta) dehydrogenase 11 L homeolog)
- hsd11b1l.2.L (hydroxysteroid (11-beta) dehydrogenase 1-like, gene 2 L homeolog)
- tdh.S (L-threonine dehydrogenase S homeolog)
- XB5863530.S
- fasn.L (fatty acid synthase L homeolog)
